GO term: sulfur compound biosynthetic process
Species: Sus scrofa
Database: Gene Ontology annotations
Description: The chemical reactions and pathways resulting in the formation of compounds that contain sulfur, such as the amino acids methionine and cysteine or the tripeptide glutathione.
Identifier: GO:0044272
Synonyms: sulfur compound anabolism; sulfur compound biosynthesis; sulfur compound formation; sulfur compound synthesis
Parent terms: is a sulfur compound metabolic process; is a biosynthetic process
Child terms with annotated genes: sulfur amino acid biosynthetic process (8); S-adenosylmethionine biosynthetic process (3); glutathione biosynthetic process (5); lipoate biosynthetic process (1); coenzyme A biosynthetic process (9); thiamine-containing compound biosynthetic process (5); alkanesulfonate biosynthetic process (5); 3'-phosphoadenosine 5'-phosphosulfate biosynthetic process (2); hydrogen sulfide biosynthetic process (3); acyl-CoA biosynthetic process (26); glutathione derivative biosynthetic process (1); leukotriene D4 biosynthetic process (1)
Aspect: biological process
Evidence codes: IEA electronic annotation

Genes annotated directly (2):
- CBS (cystathionine beta-synthase): involved in, IEA
- MTR (5-methyltetrahydrofolate-homocysteine methyltransferase): involved in, IEA

Further genes annotated to more specific terms (62):
- PANK2 (pantothenate kinase 2)
- SLC19A3 (solute carrier family 19 member 3)
- ACSL5 (acyl-CoA synthetase long chain family member 5)
- DLD (dihydrolipoamide dehydrogenase)
- PANK1 (pantothenate kinase 1)
- MAT2A (methionine adenosyltransferase 2A)
- PDHA1 (pyruvate dehydrogenase E1 subunit alpha 1)
- PANK4 (pantothenate kinase 4 (inactive))
- ELOVL7 (ELOVL fatty acid elongase 7)
- MTHFR (methylenetetrahydrofolate reductase)
- PDHB (pyruvate dehydrogenase E1 subunit beta)
- LIAS (lipoic acid synthetase)
- GGT1 (gamma-glutamyltransferase 1)
- ACACB (acetyl-CoA carboxylase beta)
- ACSL1 (acyl-CoA synthetase long chain family member 1)
- FMO1 (flavin containing dimethylaniline monoxygenase 1)
- MMUT (methylmalonyl-CoA mutase)
- PPCDC (phosphopantothenoylcysteine decarboxylase)
- TPK1 (thiamin pyrophosphokinase 1)
- SLC25A19 (solute carrier family 25 member 19)
- DCAKD (dephospho-CoA kinase domain containing)
- CDO1 (cysteine dioxygenase type 1)
- SLC19A2 (solute carrier family 19 member 2)
- ACLY (ATP citrate lyase)
- PANK3 (pantothenate kinase 3)
- ACACA (acetyl-CoA carboxylase alpha)
- ELOVL6 (ELOVL fatty acid elongase 6)
- OGDH (oxoglutarate dehydrogenase)
- BHMT (betaine--homocysteine S-methyltransferase)
- PPCS (phosphopantothenoylcysteine synthetase)
- PAPSS1 (3'-phosphoadenosine 5'-phosphosulfate synthase 1)
- GCLM (glutamate-cysteine ligase modifier subunit)
- FMO3 (flavin containing dimethylaniline monoxygenase 3)
- NIT2 (nitrilase family member 2)
- MLYCD (malonyl-CoA decarboxylase)
- GCDH (glutaryl-CoA dehydrogenase)
- COASY (Coenzyme A synthase)
- DLST (dihydrolipoamide S-succinyltransferase)
- ELOVL3 (ELOVL fatty acid elongase 3)
- MAT1A (methionine adenosyltransferase 1A)
- ELOVL4 (ELOVL fatty acid elongase 4)
- PCCA (propionyl-CoA carboxylase subunit alpha)
- GSS (glutathione synthetase)
- MPST (mercaptopyruvate sulfurtransferase)
- ACSS1 (acyl-CoA synthetase short chain family member 1)
- ELOVL1 (ELOVL fatty acid elongase 1)
- GGT5 (gamma-glutamyltransferase 5)
- PDHX (pyruvate dehydrogenase complex component X)
- ACSS2 (acyl-CoA synthetase short chain family member 2)
- MAT2B (methionine adenosyltransferase 2B)
- ACAT1 (acetyl-CoA acetyltransferase 1)
- LOC100739163 (glutathione S-transferase P-like)
- THTPA (thiamine triphosphatase)
- ELOVL5 (ELOVL fatty acid elongase 5)
- PAPSS2 (3'-phosphoadenosine 5'-phosphosulfate synthase 2)
- CTH (cystathionine gamma-lyase)
- I3LIW4
- SLC1A1 (solute carrier family 1 member 1)
- DLAT (dihydrolipoamide S-acetyltransferase)
- MTRR (5-methyltetrahydrofolate-homocysteine methyltransferase reductase)
- CSAD (cysteine sulfinic acid decarboxylase)
- GCLC (glutamate-cysteine ligase catalytic subunit)
